GO term: embryonic camera-type eye formation
Species: Canis lupus familiaris
Database: Gene Ontology annotations
Description: The developmental process pertaining to the initial formation of a camera-type eye from unspecified neurectoderm. This process begins with the differentiation of cells that form the optic field and ends when the optic cup has attained its shape.
Identifier: GO:0060900
Parent terms: is a anatomical structure formation involved in morphogenesis; part of embryonic camera-type eye morphogenesis
Child terms with annotated genes: optic cup morphogenesis involved in camera-type eye development (2); lens placode formation involved in camera-type eye formation (1)
Aspect: biological process
Evidence codes: IEA electronic annotation

Genes annotated directly (2):
- STRA6 (signaling receptor and transporter of retinol STRA6): involved in, IEA
- TWIST1 (twist family bHLH transcription factor 1): involved in, IEA

Further genes annotated to more specific terms (3):
- PHACTR4 (phosphatase and actin regulator 4)
- PROX1 (prospero homeobox 1)
- SOX11 (SRY-box transcription factor 11)
